negative regulation of platelet activation
Gallus gallus, Gene Ontology annotations

Any process that decreases the rate or frequency of platelet activation. Platelet activation is a series of progressive, overlapping events triggered by exposure of the platelets to subendothelial tissue.

Identifier: GO:0010544
Parent terms: is a regulation of platelet activation; is a negative regulation of blood coagulation; is a negative regulation of cell activation
Regulates: negatively regulates platelet activation
Child terms with annotated genes: negative regulation of platelet aggregation (3)
Aspect: biological process
Evidence codes: IEA electronic annotation

Genes annotated directly (1):
- C1QTNF1 (C1q and TNF related 1): involved in, IEA

Further genes annotated to more specific terms (2):
- CD9 (CD9 molecule)
- SH2B3 (SH2B adaptor protein 3)
